Organism: Mus musculus
Source: MSigDB 2026.2.Mm, Mammalian Phenotype Ontology

Members (26):
- Aldh1a2 (aldehyde dehydrogenase family 1, subfamily A2)
- Pkn2 (protein kinase N2)
- Chrd (chordin)
- Med23 (mediator complex subunit 23)
- Kdr (kinase insert domain protein receptor)
- Mib1 (MIB E3 ubiquitin protein ligase 1)
- Rdh10 (retinol dehydrogenase 10 (all-trans))
- Foxi3 (forkhead box I3)
- Stk11 (serine/threonine kinase 11)
- Zeb2 (zinc finger E-box binding homeobox 2)
- Med12 (mediator complex subunit 12)
- Efnb2 (ephrin B2)
- Otx2 (orthodenticle homeobox 2)
- Folr1 (folate receptor alpha)
- Ptch1 (patched 1)
- Pdpk1 (3-phosphoinositide dependent protein kinase 1)
- Elp1 (elongator complex protein 1)
- Fgfr1 (fibroblast growth factor receptor 1)
- Ovol2 (ovo like zinc finger 2)
- Grb2 (growth factor receptor bound protein 2)
- Foxo1 (forkhead box O1)
- Tbx1 (T-box 1)
- Prdm1 (PR domain containing 1, with ZNF domain)
- Hif1a (hypoxia inducible factor 1, alpha subunit)
- Arpc5 (actin related protein 2/3 complex, subunit 5)
- Hand2 (heart and neural crest derivatives expressed 2)

Set: MP_ABSENT_PHARYNGEAL_ARCHES
missing the transient structures of the embryo that develop into regions of the head, neck and ears
Exact source: MP:0003874
